# PMC8034723-pone.0248984.s003.xlsx-KIRC-highELF4 Up Genes-Hugo Symbol

Organism: Homo sapiens
Source: Enrichr library Rummagene signatures
Set type: gene sets mined from supplementary tables of open-access papers
Resource: https://rummagene.com/

Labelled up (326):
KLK1, LRRC15, PSG4, SSX3, IGF2BP3, CST9LP1, KRT79, PSG9, GIP, SCNN1B, CTRB2, CEACAM7, CTAG1A, RSPO4, KLK10, OR8K1, IGFL4, SSX2B, ATP2B3, CT45A6, AMER2, RORB, ANKFN1, LHX3, SSX2,
OR10G3, OR1A2, CTRB1, CSH1, PSG1, ZIC4, OLIG3, KRTAP10-3, SGCZ, PAX5, CIDEC, ADAM30, MAGEA4, H2BW1, HS3ST3A1, CABP2, BAAT, MYBPC1, CEACAM5, UBE2U, SLC28A3, SSX5, CT45A3, KRTAP9-8, PASD1,
ELANE, APOA4, NEB, MAGEA3, PTPRH, ZNF121, OR12D3, RBPJL, MRGPRD, LCE1E, KCNG4, PDX1, SP9, RNF17, DCAF4, EDN3, SLCO1B7, CHAT, PRSS1, OR8B12, MUC17, MUC16, AMER3, KRTAP9-3, SSX4B,
GREM2, NPBWR1, ADAM7, MAGEA9, MMP12, KRTAP9-2, KRTAP9-9, GCG, ZFP42, C1QL2, GH1, KRTAP10-4, PSG8, NXF2B, KRTAP12-3, CSHL1, NXF2, ZIC5, CABS1, ANXA8, MAGEA11, UTS2R, NEUROD4, IAPP, SACK1A,
GRIK1, SPZ1, PRSS38, TGIF2LX, PTPRN, KRTAP10-1, OR5C1, TGIF2LY, KRTAP6-1, CSF2, OR5AC1, RPTN, HTR1D, CEACAM18, ANXA8L1, CTAG1B, OTX1, ADIPOQ, PAX3, OR2F2, CALY, KIF2B, MELTF, KRTAP10-12, TEX19,
CRABP2, IVL, CEACAM3, MAGEB2, CT45A5, PSG7, GH2, SMCO2, CGB7, SRPX2, SOHLH1, DCAF4L1, KLK9, OR4C12, LCE1B, BTG4, DPYSL5, SPATS1, GNG13, MAGEB16, SSX9P, PRSS2, KRTAP10-6, DAB1, MAGEA9B,
CELA3A, CEACAM6, PRR30, OR1A1, SPACA1, RDH8, PRR23A, OR5M11, GALP, CPA4, SLCO1B3, GABRA3, PRSS3, RAX, KRTAP10-11, SLCO1B1, FRG2B, EREG, KLK11, KRTAP6-2, OR7C1, PRSS3P2, ROS1, CGB8, KERA,
PRR23B, ABCC12, SPINK6, LHX2, ZNRF4, SSX4, ALOXE3, SLAMF9, MMP9, MUC13, IL31RA, CT45A7, CT45A8, CHRNA9, KRTAP9-6, TNNT1, LCE1C, TMEM158, BNIP5, VSTM2B, SSX1, KRTAP10-10, CST9, CSF3, CD177,
CST9L, IGFL2, OR2Z1, SERPINB5, KRTAP10-8, SALL3, KRTAP26-1, SSX6P, MAGEA8, COL11A1, FRG2, ERN2, DCAF4L2, IL22RA2, MAGEB1, KRTAP10-9, MATN4, ITPKA, SBSN, PTPRZ1, CRYGC, PSG3, CSH2, DAW1, NUTM1,
COL2A1, BEST2, CCL7, FEZF1, KRTAP9-4, NEU2, KRTAP10-2, IL36B, CT45A1, MMP8, OR4C6, KLF17, IL21, ZAN, OR4D10, PROM2, LRRC52, PPP2R2C, GJA10, IL11, CEACAM1, MYPN, CT45A9, CGB2, MAGEB4,
SDR16C5, CFAP107, CSN3, CT45A2, UGT1A3, KREMEN2, BPIFA2, CGB1, TSPEAR, MAGEB18, MYL10, KRTAP4-1, CELA3B, KRTAP10-5, WFDC5, CGA, CACNA1B, KRTAP9-7, IGFL3, TMPRSS15, SSX8P, SSX7, HTR2C, KCNA10, CLMP,
EPYC, TLX3, PLEKHS1, IL1R2, FOXG1, GJD2, BPIFB1, KRTAP12-2, SEMA3A, CEACAM4, CACNG6, UCP1, LHB, PSG6, PRR23C, RTL1, MAGEC2, NLRP10, OR52A5, PNLIP, MBD3L1, CRYGD, ISL1, CNTN5, BPIFB4,
OR7C2, UGT1A4, DMRTC2, CT45A10, CGB5, KCNE5, TM4SF19, CILP, KRT13, MAGEA6, MC4R, HMGA2, MAGEA10, SCNN1G, MMP13, FRG2C, TPD52L3, CGB3, MMP27, BRS3, TLX2, KRTAP6-3, LCN15, VGLL2, OR6B2,
UGT1A5

Study: PMC8034723
